# sensory organ boundary specification

Organism: Rattus norvegicus
Source: Gene Ontology annotations
Aspect: biological process
Evidence codes: ISO sequence orthology; ISS sequence or structural similarity

The process in which boundaries between a sensory organ and the surrounding tissue are established and maintained.

Genes annotated directly (1):
- Ntf4 (neurotrophin 4): acts upstream of or within, ISO | involved in, ISS PMID:10479455

Identifier: GO:0008052
Synonyms: sense organ boundary specification
Parent terms: is a formation of animal organ boundary; part of sensory organ development
